Organism: Mus musculus
Source: Gene Ontology annotations
Aspect: biological process
Evidence codes: IMP mutant phenotype

Genes annotated directly (2):
- Csf1 (colony stimulating factor 1 (macrophage)): acts upstream of or within, IMP PMID:12865350
- Ngfr (nerve growth factor receptor (TNFR superfamily, member 16)): acts upstream of or within, IMP (positively regulates odontogenesis of dentin-containing tooth) PMID:9268129

Further genes annotated to more specific terms (1):
- Mir875 (microRNA 875)

GO term: positive regulation of odontogenesis of dentin-containing tooth
Any process that activates or increases the frequency, rate or extent of the formation and development of teeth, the hard, bony appendages that are borne on the jaws, or on other bones in the walls of the mouth or pharynx of most vertebrates.
Identifier: GO:0042488
Synonyms: positive regulation of odontogenesis of dentine-containing teeth
Parent terms: is a positive regulation of odontogenesis; is a regulation of odontogenesis of dentin-containing tooth
Regulates: positively regulates odontogenesis of dentin-containing tooth
Child terms with annotated genes: positive regulation of dentin-containing tooth bud formation by mesenchymal-epithelial signaling (1)
